Organism: Homo sapiens
Source: TFLink, small- and large-scale evidence (part 3 of 5)

Targets, continued:
CMAS, CLCNKB, ATP6V0A1, PLSCR3, FXYD6, SPACA6, FBL, PPP2R2A, NAGK, DDB1, ZNF737, TUBA3D, BMAL2, ASF1A, RTL8A, MRPS10, TOP3B, RMDN3, ABLIM1, APH1A, CCDC42, MATN3, PARVG, SLAMF8, PRAP1,
AZIN1, SRRD, MEGF9, CAPN5, OTUD7A, ROCK2, CYP2W1, EXOC5, RTEL1-TNFRSF6B, PLCD3, MCL1, FYRD1, FAM111A, YIPF2, PHACTR2, SNX13, HOXA13, CAPN10, CXXC5, TOPORS, NPHP4, TNFRSF25, NTPCR, CATIP, PI4K2A,
SLC35D1, GALC, NDUFB5, RANBP1, VPS13D, LUC7L, SETDB2, NDUFA6, COX7B, ROGDI, ZNF552, SLC35E3, BLM, RPGR, UMOD, COL18A1, TNPO1, AHSA2P, GLIPR2, POLR3G, NOL12, UPP1, KMT2C, ZNF296, SIGLEC7,
GRAMD2B, IFNLR1, TMEM203, TCL1A, ITPR3, ZBTB11, DESI1, PDZK1IP1, MOB1B, MTNR1B, KCNC3, OSBPL9, ATP1B2, AGPAT4, NUP58, ZNF580, C1QTNF6, POU2F3, CFAP144, PIGA, ABHD17A, TMEM130, CMC1, LANCL1, MCAT,
LIMD1, EXOC1, BPNT2, MPPE1, DNAJC6, ACAP3, REL, CPED1, TNS1, ASNS, GRPEL1, ACTN4, CD19, PHOSPHO1, GKAP1, LAMC1, BLMH, ZNF736, PITPNM1, ZNF771, OTOG, CDC42EP2, VLDLR, ORC4, DNAH8,
PIP5KL1, IER5, CDK5R1, AMBRA1, AQR, RNF114, JARID2, EPS8L1, ARHGEF1, SRP9, KLHDC7B, RPL21, PRR14L, GOLPH3, CTNNA1, EXOSC5, DNAH9, PRSS51, ASRGL1, SLC16A5, SPOCK1, HSPG2, RNF152, MPZL2, RNF111,
DRGX, NAPEPLD, SOX14, EPS8L2, CHAT, ZNF180, MGMT, ARHGAP20, ZNF302, CNBP, DPF3, IFNAR1, SPIRE1, NLGN2, IER3, ALKAL1, ADAP1, PRPF39, MIGA2, CHP2, HAPLN1, RNF19A, FNTB, CCR10, ZNF165,
ELF1, IPO13, ADTRP, LMAN2, ZNF521, ZNF257, AIF1L, POLR1D, HIGD1C, S100A10, GPER1, SCN4B, KMT2E, PIM3, RTN4, TBL3, KBTBD12, HSPBP1, TSPAN10, ASZ1, VAMP3, ZNF701, FBXO44, GORASP1, DCUN1D1,
BORCS5, PSMD10, TMEM139, C2CD4C, SLC25A44, PLA2G4B, ANKRD9, KIF1B, CHAF1B, LARP1, CREB3, DEFB124, CHAC2, PPP2CB, TMEM134, ORC6, ABHD11, LDLR, PCBD2, SGSM1, SEMA5A, H1-5, TAF1, ZNF823, GHITM,
ENOPH1, ELP1, MCM6, EPS15, GRM5, RAB39B, SMAP1, C8orf58, POC5, FAM228A, ATG2A, HECTD2, CACNB4, TIGD7, SMIM7, SEPTIN3, CYP27A1, TJP1, PLPPR2, DENND6A, MYBPC2, BOC, TRA2B, CHORDC1, ZNF132,
RIPPLY3, CFAP46, KDM5C, AK3, EMX2, PALS1, SSX2IP, CA12, RASGRP3, DDX10, SASH1, SH2B2, CLCN6, FAM177A1, POLR2I, PRPF3, MAMDC4, RRP1B, ITM2B, SF3B4, MARS2, RBM19, TACC1, TRPC6, TRIM41,
LPAR3, GSTM4, DERPC, GTF3C4, CSNK1A1L, YEATS4, UBE2B, GPR19, PCMT1, ZNF267, FAM114A2, MEAK7, GFER, PNPLA2, ARID3C, RBBP4, CCDC137, CAPN9, DLEU7, TOX4, ZNF850, ATP6V1G1, GMPR, LITAF, LAMB1,
CCDC171, AUTS2, PLPPR5, TTC1, GPI, TNC, SLC5A2, ZNF397, DIP2B, IGLV4-3, ORAI2, ZNF721, GMPS, DAXX, CCDC117, PALLD, ZMYND15, SLC39A14, RABL3, LARS1, OLIG2, A1BG, SLC9A5, NRROS, FOXL2NB,
TLE6, TASOR2, GNB2, ATP1A1, SASS6, MTA3, PNKP, HMGB2, PCNT, GLMP, MAP2K6, HOXA1, IFT20, ZDHHC15, ITGAV, AFMID, MTRF1L, ZNF527, ARMCX5, RPL36A, CENPS-CORT, MOCS2, KLC2, NMB, MRPL34,
HEMK1, BSG, DSTN, VWA8, CLP1, CDC14B, TTYH1, GJC1, PSEN1, TSPEAR, RHOBTB3, GSAP, SPACDR, ZBTB10, ANTXR2, ZBTB8B, VWA3B, PPP3R1, MECOM, BLOC1S4, CLDN15, SPICE1, NCEH1, GOSR1, PSMB8,
PPP2R1A, RAB38, KCNV1, SHISA5, CINP, SH3PXD2B, MAP1B, RALA, TOP1, RALGAPA2, TLCD3A, VAC14, STARD9, GMNC, GPATCH3, SUPV3L1, DPF1, ATF3, MYC, CFAP53, CTU1, ANKRD27, HUWE1, PEA15, LHPP,
STK11, BRD9, AASDHPPT, HDHD5, AGO2, MAFK, TMEM154, PNRC2, FBXO11, TRPC7, BRD3, AKAP5, AKAP10, DENND2A, NDRG3, SLC22A3, RGS9, GOLPH3L, FKBP15, CCDC88B, ZC3H3, PFN1, ACADS, GADD45B, MT1E,
TMEM128, SPINK2, FAT4, MPND, YPEL5, INSIG2, SLC45A3, C11orf86, RPL10A, MAVS, ADAMTS12, MIP, ACAD8, UQCC2, ATP6V0C, UTP6, BTBD10, ITPRID2, GCAT, ALDH1B1, MEPCE, FAM120AOS, STX18, HIGD1A, GCLC,
GPR135, CBX1, SP140L, ERN1, NRF1, UBA5, CNTNAP3B, ZNF184, PJA2, RAP2C, API5, PEAK1, FCAMR, SUSD4, KYAT3, CLINT1, DOK1, MAPRE3, SLC68A1, POU3F1, LYPD6, PRR29, LHFPL5, ZNF536, SDSL,
KLHL25, CFAP298, MRM1, RNF207, PDCD2, APC2, ACADL, CAPG, RSPH6A, DCAF4L2, RPTOR, NEUROG1, HEYL, PPHLN1, NAGPA, PUSL1, METTL26, SMC2, RXFP3, ATPSCKMT, ZCCHC8, ELANE, TRIB3, FZD9, ANKS1A,
SLC32A1, SLC31A2, TMEM253, NUDT22, PVRIG, TSPAN2, KIF12, BCL9L, RMDN1, TRIM69, SCARF1, ALDH16A1, ZNF223, SCAMP2, ZFP2, WDFY3, TCF4, ZNF630, MAGEC1, CNTRL, POMT1, CCDC9, TMEM100, TXLNA, SFPQ,
OSGIN2, NUAK2, CIAO3, LIN54, SIK3, CD2BP2, PHLPP1, BORCS6, ST8SIA2, TSSC4, IRAK2, DISC1, COBLL1, RPL4, CNTN5, PEX5, GRHL3, RFXANK, LPCAT2, SOCS6, TMEM167A, MCF2L, MTHFSD, HPS1, TRIM52,
TUBA1A, EBLN1, NRXN3, ALDH18A1, SEMA3D, SOX13, PYCR3, RBX1, UBE2D3, ANKH, KYNU, KIF5B, IDH2, MARVELD1, SYVN1, TFCP2L1, ERCC3, TMEM164, LRRC61, RFT1, WEE1, MSL2, FBXW11, ARK2N, LAMC3,
DUSP3, IFI35, RNF208, DGAT2, SGSH, NUP98, IL17RC, FOXP2, SORD, ERCC8, MSGN1, CLIP2, DSE, SPINK9, HSPB9, COL1A1, HBS1L, DAO, PLAC1, MYBPHL, AGBL1, ZNF286A, HSDL2, SEMA6D, BCAS4,
CIB2, FBXL16, PLEKHF2, HOOK3, COA1, DHX33, CLPX, SNRPC, C6orf47, ZC3H12C, MOSPD2, PIAS3, TGM5, CD6, TSPAN19, SLC9A1, PARP10, IRF6, KLF7, ERG28, GPBP1, ZNF700, ATXN7L1, LRRC37A3, ZRSR2,
USP49, COL4A5, CDCA2, ABHD14A, MEX3A, ARPC5, TRAIP, TMEM176A, ATP6V0E2, MARK4, KLHDC9, DDX54, PROKR1, TSPYL6, FARSB, JMJD6, POLR3K, NIT1, SGF29, SPACA9, HS3ST3A1, B2M, BRAP, ZNF830, MROH7,
USP28, TEX38, LRRC8C, TMTC1, DHX36, HAVCR2, CACNA2D1, SAP30L, RNF139, C8orf44, CSTF2, MRPL3, HCN1, SEMA5B, MOB3C, AAMP, MYRIP, STAT6, THADA, FTSJ3, PTPRA, PPP1R13L, STK17A, ASB18, PIN1,
ANAPC13, RRAS, PLRG1, PPP4C, CAMK1, HDAC4, OR51D1, NRP1, MAGEH1, KIAA1328, BAIAP3, KXD1, EIF2AK4, COPS8, SYT1, GSTK1, APRT, CREB3L4, KCNJ6, VIM, PANO1, IDH3G, PIBF1, MST1, SH3KBP1,
UBALD2, DECR1, CASTOR1, PBLD, PIDD1, CLCNKA, SCUBE1, BBS12, MRPL42, SF3B5, ARHGEF25, RBP7, LRTM2, CXADR, IL12RB1, CORO2B, HYAL1, ANKRD16, PLCG1, ZKSCAN5, CHPT1, ARHGEF3, RP1, AFAP1, PIK3CA,
PENK, FSD1L, MORC2, CALML4, CILP, GYS1, ASTE1, CCDC87, RPUSD2, OCIAD2, RPS14, TMED3, ATG13, SAMHD1, TGFA, RTN4R, LRP2BP, NDC80, MTA1, ARHGAP23, MSRA, RTN1, SEC24D, ELMO3, CCDC33,
ALOX5, GNB1, EFNB1, TLN2, C5orf22, KDM4B, LNX1, RBM25, ISM2, CACNA1S, BUB1B, TRPC3, NUDT6, ALDH6A1, C19orf38, PBRM1, ACTL6A, PRMT1, ZMAT4, SLC1A1, NOC3L, LUC7L3, CRLS1, PDCL, CFAP184,
SH2D2A, SLFNL1, IMPACT, TGFBR1, DAPK1, EIF2AK1, PTK2, P2RX2, SPATA1, TRIP12, GPR176, BUD13, PRDM1, CLCN4, CD79A, DDR2, PDLIM7, PRPF31, LIAS, SIGIRR, PRKAR2B, SMIM1, CYP7B1, DOCK7, COA4,
NAXD, RPL15, EGR4, TAF9, GAREM2, TTC13, KCND3, KPNB1, WDCP, CEP120, PRIMPOL, TRIM11, PDCD6IP, TRAP1, TLCD5, MLLT6, DBI, PAX6, MCAM, PCMTD2, GREP1, LRP12, FBXL6, NEFH, SPATA6L,
RERG, BRCA2, RAD51B, R3HCC1L, CRKL, C5orf47, TRNAU1AP, PPP1R10, TMEM231, WNT9A, CREG1, PSMD5, MYO5C, ANXA9, MIEN1, SPIDR, TNPO3, PAFAH1B1, VSIG8, ADGRD2, GPRIN1, WDSUB1, DOCK10, GCNT1, LRRC46,
UQCC6, SIGLEC15, CHD9, GPS1, FANCB, NUP210L, TNFSF14, ZBED10P, BSN, TOP6BL, SGMS1, LRRC59, TRMT2B, PPP4R1, CUEDC2, MKS1, ECI1, GSDMD, ARHGAP25, C17orf75, PLD1, BCL3, C1QL3, HBQ1, B4GALT7,
HRH2, KLRG1, C7orf33, RING1, RHBDL1, PIK3C2B, PRUNE2, BTN2A1, C5orf46, RB1CC1, RHCG, WDR86, CEP55, ADPRHL1, ABCC12, CD63, PARP15, IL12RB2, BCAP31, RASGRF1, HMBS, COA8, ATP2C1, CKS1B, GLRX2,
HOXD13, PRUNE1, MRPL48, SNAP25, SYNGR2, GFRA2, P4HA1, KCTD7, GOLGA5, PRSS27, MPHOSPH8, H2BC1, MED15, MAPK9, TAPT1, LONP1, NPTN, MTTP, CREBL2, RND1, PRIMA1, CCL27, EFCC1, LIAT1, TMEM161A,
DNAAF10, NSUN3, POLR2D, KLHL5, EML5, PGPEP1L, TTC8, PRKRA, NRG1, RGS11, EDF1, ADAM17, NAA16, CD37, FRAT1, RSRC1, ATP5PO, SNCA, PLAU, SMIM20, TPD52, DMRTA2, UBE2L6, ARG2, ZNF33A,
TSPAN17, GATA6, MMP25, POLR2M, ACSS1, GALNT9, RRP1, TOR1A, TTBK1, GPBP1L1, CCDC57, RHAG, ETV3, PRSS23, PHF14, SAMD10, GALNT16, PAM16, TESPA1, CARMIL1, POMT2, IL2RB, PHF5A, PNPLA4, SRPK3,
ATXN7, CCNG1, ATP6V1H, RUNX1T1, MT1F, CLPP, WNK1, LMNTD2, SANBR, PEX7, SLC25A3, SESN3, MARCHF9, TFE3, REXO4, GIPC2, CXXC1, MNT, ARL8B, SCN1B, ITPKC, WFDC3, ARHGEF11, FOXI2, NCOA5,
TMEM38B, BFAR, LNPEP, GRIK1, ZNF83, MFSD8, BTF3L4, MAN2B2, GAL3ST4, DCHS2, OPA1, PDIA4, UBE3B, RHPN1, TTC16, ZNF579, RGMB, PRSS21, TDP2, SERPINC1, ABI3, ADCY4, ZHX2, SNX17, UCHL5,
TMEM160, ZIK1, DEPP1, LINC03042, MEIS2, COIL, PLEKHA6, ADK, SLC24A1, MIS18A, OTULINL, SNX11, ASAP2, EEF1A1, CLCF1, TFAP4, IGF2R, OTOP2, TCF7L2, SAMTOR, ZBTB7A, LAMP2, ZFHX2, TRPC1, BCL2L11,
HSD17B4, ZC3HAV1, CACTIN, RBM24, TDRD3, SEMA3G, RB1, ULBP1, SEPTIN5, USP32, ADCY7, PGR, C1orf174, SLC35D2, PARP1, NGRN, NKTR, EFCAB14, PSMB1, FIBP, ACTR3B, MRPS31, TSPAN15, EXD1, LIPE,
TNFRSF10B, CX3CL1, NINL, ELK3, ISG20, P4HTM, TRAV18, CAMK2D, FAM149B1, SLIT3, PNPLA1, COL26A1, PPP1R21, ACP5, NDFIP1, CNN3, NPRL3, IL6, DOCK8, ZNF212, CPEB3, MIDEAS, KIZ, AASS, MTERF2,
SH3RF3, RNF214, PPP1R37, PDE7A, LHX1, ADGRE3, PCBP3, ZFP3, EIF4E3, FGFBP3, GLB1L3, TTBK2, POLR2L, AMER3, IGFBP7, AKAP13, NR1D2, MON1B, UBE2Q2P16, KLK15, CDC42BPA, DDX1, RNF180, PSRC1, IFIT5,
SATL1, MAP2K4, TRIM59, ISLR2, GLYATL1, WWOX, KIAA0040, GNAQ, ZNF831, CAMKV, PLK5, TSPYL5, PLEKHG4, TERF1, ZNF570, NET1, FAM193B, MPDU1, SAFB, CD3D, ZNF764, CCDC116, EEF2K, LHX6, KCNIP4,
GNA12, ZNF316, HHIP, ARHGAP9, NEDD4, IQCB1, SPPL2A, NDUFB10, PIGX, HHEX, DST, ANKRD39, VPS41, IL20RB, MAGI3, PHF7, GK, TBC1D7, MTCP1, PIF1, ARL16, AMOT, TBX3, RTCA, ATAD3B,
ZNF385D, RARA, PRSS36, BTBD18, AVP, CAMSAP1, XPR1, CLIC3, PPIF, BCL7B, DIS3L2, TRAM1, KIF3B, ALDH1L2, COL4A2, CEP57, TTF1, NTRK1, ZNF337, LRRC73, CD58, LRIG2, OGFOD2, ATP2A3, CD99,
LYL1, CCT6B, HOXB2, DRD4, DARS2, PCDH1, GOLGA2, OPCML, ANKHD1-EIF4EBP3, PRKCI, B3GALT4, CHRNA1, CCDC7, POLR1B, ZNF501, FNDC5, MANEAL, LCK, EIF2B2, DUS4L, DHX8, TAGLN2, STAT3, FBXL18, CDIP1,
ENTPD4, LSR, ATOSB, PPP1R12A, C1QB, HERC6, KAT8, RNF138, TMEM14A, NUDC, CLEC2D, ACOT8, VWA5B2, SYNGAP1, NUP42, CRK, WNT9B, ADGRD1, TK1, CYFIP1, LIMS1, PTGES2, CROCC, GPC2, CCND3,
PMM1, HAS2, CTDSP1, NKX6-1, MRPL16, INTS12, COL9A3, CNOT7, GANAB, OSBPL6, IFNGR2, ABHD6, CLU, ZNF649, CUTA, UFM1, FGD5, CYP51A1, DHRS1, STN1, WDR7, HERC4, DENND4A, CAPN2, MVD,
MDGA1, PLA2G4D, EGLN3, CFAP221, NT5E, BAIAP2L2, FAF1, SYT3, EGF, DUS1L, ZFTA, TBCA, WDR59, ZFP64, TOX, GP1BB, DIPK1A, RASL11B, RPL22, SESN1, SPEF1, ATP10D, HTR6, TRDMT1, SMS,
BOD1L2, TOMM70, PHF11, CCNB1IP1, B4GALT2, ERF, TIGD6, AR, AKAP12, NCAPH, NAA38, NPY1R, SYN3, PROZ, MLANA, SLC38A8, GPR158, IGSF9, SLC13A5, FAM32A, EME1, NIBAN1, MAPK3, TAL1, FLAD1,
CHID1, CDR2L, RBP4, ACVR2A, PABPC4, SUCO, DERL3, PPP1R12C, HELZ, PTN, AHRR, ZNF724, GATC, UBE2O, CCZ1B, CDC25B, PPM1F, CFAP97D1, MIER2, ING1, SGCZ, MFSD11, CCDC40, RUSC2, TRIM68,
TXN, TRIL, PKIA, RBFOX3, ABHD17C, PXMP2, IRAK1, M6PR, MRPL10, BTN2A2, UBQLN2, CBX5, CARHSP1, VSIG10, ENTR1, XKR9, LPXN, GPR83, MUC12, DPPA4, SLC44A4, SOX12, PPAT, LRRFIP2, RNF151,
SLC35E4, VEGFB, SLC12A5, LXN, MAPKAPK3, POLE2, PORCN, ETS2, GVQW3, DNMT3A, H2BC11, SMYD5, ST3GAL2, PKD1L2, SIPA1L3, ZNF284, NKAPD1, NSMCE2, ZBED11, COX6A2, EIF3A, CDYL, MRPS18B, IL11, ZNF561,
YIPF7, DLG1, DSTYK, WNT6, OTX2, UTRN, MGAT4B, HPSE, FGF16, COX6B2, CILK1, MBD6, MYNN, COPA, LSM12, AMZ2, CSNK2B, POLK, DNAJB6, NIPSNAP3B, AASDH, BICDL1, CRIM1, DENND11, ZCCHC14,
FAM174A, LGI4, ADRA2C, EIF1AX, TAF3, NSRP1, RBM34, SDHD, EPB41, SLC38A9, PTGES, CDC37, ALG10B, TEX264, DNAJC12, ZNF547, PDCL3, FBXO32, ATG4D, TMEM248, ORAI3, FBXO3, USP20, POLD3, MAP7D2,
CLYBL, SNX32, CA10, RTL8B, MAML3, SP100, PAQR3, PLXNA4, SRSF7, SLC30A4, ZNF740, PLA2G12A, CD99L2, USO1, CLSTN2, NXNL2, AMPH, ZC3H10, RPS6KA6, PLEKHA8, COQ10A, ETFB, CD302, POU3F4, ATP6AP1,
BANF1, MACC1, SEPTIN1, PPCDC, KPNA6, MAD2L1, KLHL24, ANXA6, SCAMP1, NLK, GFPT2, ACVRL1, ACADSB, RETREG2, C1orf159, PBX4, SLC18A3, RNF170, UQCRQ, ERVMER34-1, HTT, PRPF8, PLXNB3, SBK1, SIRAL1,
MYH10, PDS5A, SEC22C, ZNF3, CLDN6, MKRN3, STXBP3, MOGAT3, GLYATL2, SPRED1, CYB5D2, SCYGR4, WDR5, AP5S1, INPP1, MKI67, MSMO1, CCAR1, ZNF582, RHOA, FN1, ZNF16, SINHCAF, TMEM132D, CRYZ,
POT1, SLC15A1, TRAM1L1, ZNF169, GABRA2, RPA1, H2AC11, TMEM47, MBLAC2, NAP1L4, BIRC2, ZNF57, ZBTB7C, PPP1R26, DUSP14, HAPLN3, PVR, PRRX1, UBE2E1, FAM220A, SLC19A3, NFATC2, AGTR1, ASXL3, AKR1D1,
XRRA1, TRIM39, DEFB133, SEPTIN7, IRF5, SECISBP2, LYRM2, BBOF1, DNAH17, WDR45B, KCNK13, SLC26A2, CD164, PELI1, ICAM2, CHRAC1, GINS4, ADARB1, ANKIB1, TEX28, RNF144B, RPS27L, DCAF5, RINT1, SPON1,
ALX4, TTC33, PCOLCE, LGALS1, TRBJ2-5, STXBP5, GPR3, YTHDF2, ST14, TSPYL1, ZNF628, DNAJC24, ZNF540, TOP2A, RMND1, CFAP20DC, C14orf132, TMEM209, POC1B-GALNT4, PRKAR2A, C19orf48P, ZNF613, PYM1, PRKDC, CNOT8,
LMTK1, ACTG1, PCDHGC5, KIAA1143, KCNB1, COCH, NDUFB2, PTEN, EFEMP1, PAM, CHMP6, UQCC3, SPAG17, PIK3C3, COL13A1, RAD21, VIPAS39, MEIOB, MOCS1, TBKBP1, DTNA, RBAK, ALG1, DPH3, SUN1,
RAB12, LAYN, CDH20, LYPD4, PLCH2, CRADD, HLX, DCLK3, ZBTB35, CAT, ARL13B, SARAF, CNOT9, ARSK, PHF8, ZNF879, ARFIP2, B4GALNT4, PLBD2, TRIM25, MLKL, UTP4, PPIL3, SPATA13, KCTD19,
SFT2D1, THUMPD1, DTX4, SYTL3, CAMK2B, RBKS, BATF2, EI24, DCAF10, MYO1H, TSPOAP1, DHRS7B, SCARF2, CHMP7, UTP18, WBP2NL, HOXC6, PAGE2B, MARCHF4, OSGEPL1, TMEM41A, BSDC1, GJC2, USP14, RRS1,
BUD31, ANKRD63, COL20A1, RTF2, PHLPP2, RNF6, SLC39A8, GSC, PRKACB, LDHD, AP5M1, SVIL, CEP131, CLDND2, LTB4R, SLC25A20, MFN1, R3HCC1, GLIS1, TLCD3B, VWC2, DKKL1, ZBTB44, SNN, FNBP1,
PAXX, ARHGEF19, HAGHL, ALOX12B, TSEN15, POLR2E, HNRNPH3, SLC6A16, DCTN5, TDRD9, FAM171A1, FADD, MED4, THAP5, CCDC152, CEBPE, REC8, PLB1, C2CD4A, PLEKHA3, MFAP5, ZNF282, ADORA2B, IFT122, SLC35A1,
SCFD2, C20orf96, HMCN2, C2orf78, TUBA3C, TCERG1L, CRIPAK, ZDBF2, IGF2BP1, EPN3, CCDC90B, POLD4, PRKAG2, TRIM35, VKORC1, MTF2, COX19, PKD2L2, PSME3, MAN2B1, EIF3B, B3GNT4, SCGB3A1, BLTP3B, FUOM,
C1D, GPSM3, CHMP3, FRAT2, DUS2, FGGY, TAOK1, TAGLN3, ACHE, PPFIA1, PTPRD, DNASE2, TMIE, CHRD, DNAJC27, KBTBD7, COG7, ANGEL2, CNBD2, THEMIS2, SEPTIN11, MCM7, SCRT1, YLPM1, VPS33B,
MAK16, TMEM11, NR4A3, ARMC10, FOXJ3, TMEM263, JSRP1, MTR, LIN7B, NSUN6, KLHL27, LIFR, DNAAF19, SPDYC, ZNF135, PFN2, CENPBD1P, PCDHGA10, ABHD14B, NRBP2, ERAS, FBXL14, TMEM256, AFTPH, BIRC5,
FBXO30, RCN3, PPTC7, DNAJB4, KCNJ3, CCR7, TTC12, ASCL1, SLCO6A1, ARRB2, NPTX2, LYAR, IDH1, SHKBP1, LINS1, IKZF1, SPAG7, ITGA1, ABHD10, LURAP1, CCDC136, KNTC1, ANKK1, PHLDA1, CEP192,
SKIDA1, UTP15, RPP25, CCDC197, CACNA2D4, IPO8, RPL31, PRRG1, MAZ, CD59, NIF3L1, MYCL, HTR1E, SRI, TPH2, LTBR, MTARC2, FAH, EOMES, ESX1, TPP1, MTCH1, ATG9B, GNB5, SMURF1,
SCPEP1, ZNF689, SIAH1, FEV, DIPK1B, MFF, SSTR2, LSM11, ARMCX4, ZFP82, ELN, RAB32, PIP4K2B, TMEM121, MAGEB2, PSMB2, OCC1, CCT6A, COX14, PPT2, HADHB, MFGE8, SELENOM, CCDC71L, TLCD4-RWDD3,
KLHL7, KLF2, PLEKHO1, TMEM185B, EXOC6B, ARL5C, MRPL57, IPO9, ARPP19, PCID2, EPN2, LRRC3, ATAD3C, PGP, ZNF781, TMEM268, MRPS17, ZKSCAN8, ABCA13, IQANK1, USF2, ZNF878, SOCS1, FERMT1, INHA,
CTXN1, EIF5A2, RIMOC1, H1-0, KCTD5, SHCBP1L, DGKE, RADIL, PDLIM4, ANKRD34B, WDR5B, MMP24, ADNP, RAB1B, HRH3, DEPDC5, IFNAR2, SOD1, MLEC, RCCD1, LMAN1, FARP1, ZNF343, ZNF587B, VPS37B,
GLRA1, ARB2A, CENPVL3, CRTAP, EPB41L1, MID2, MACROD2, CCDC13, KIAA0232, SEL1L2, CST9, GOT2, HSF4, CLCC1, HSD11B2, SLC34A2, POFUT3, RET, MOB4, SPSB3, TMED7, NRAS, MOB3B, ISOC2, TSACC,
TPCN2, HIC1, ZNF575, ZNF185, UBE2A, B3GNT9, SLC9A8, TMEM147, SAA1, ZNF429, ZNF653, CDC5L, RBM38, PRR36, GPATCH4, ABCC3, TMEM17, CHAC1, CHP1, HNRNPA3, TRIM21, ZNF304, ZNF385A, TTC23L, ASH1L,
ZSCAN2, PALMD, MAP1LC3B2, C3, TRIM27, ARL6IP5, PPM1B, CARMIL2, SEMA3F, TMEM238, RPS6, PRKD1, CDC73, CAMK4, DPP6, CDH22, NKAIN2, LASP1, ISX, ATOH8, SLC12A2, IKBKB, CHN1, NR2C2, CYLD,
WDFY1, TMEM98, DUSP9, SPMIP3, MRPL2, WTIP, DAW1, FHL3, NAALAD2, MGAT2, WASL, RASL10B, HSPA4L, NKX2-4, UBA2, LRRC63, TENT2, NOC2L, NEURL3, CNPY1, TEX55, PUS10, PSIP1, ZNF398, DNLZ,
PRKAA1, RPS3A, CBFB, ZNF589, SLC7A6, SLC20A2, C12orf42, RALB, CSF2RB, TRIM37, ZNF551, SLC4A1, ZNF623, MED12L, QSER1, MRPS6, DMTN, NACA, TTC32, PHC1, MATN1, LRRC27, NEUROD1, ZNF440, LRFN5,
NDNF, ARID1A, SFTA2, ECHS1, KCNS1, MED9, ZFYVE21, HASPIN, DDX42, ARMC8, SLFN13, SENP5, QTRT1, CXCL17, RALY, ZNF22, ARL6IP6, NARS1, ZNF45, ILDR1, OPHN1, ITSN1, SNX10, NLE1, SENP1,
MYBL2, DENND5A, LRRC8B, SYCE2, SLC7A3, IQCJ, ZNF644, TCF19, SIN3B, MMD2, RUNDC1, ADH5, AK2, NOMO2, EEF1G, PITX2, SLC16A1, PPP1R3G, CISD1, IQCN, TMEM8B, IFT27, FABP6, MRPS26, PAAF1,
C1orf167, TRIM60, GSK3A, NAGLU, INSYN1, CD33, CELSR1, EGLN1, ZNF638, CTSV, ARMC9, KAZALD1, TTC9, VSNL1, LYSMD3, XAGE2, TULP4, DAGLB, ARLN, SNTG2, NDUFS4, MLPH, HSP90B1, NT5DC2, POLR3GL,
PSMD6, FERMT3, GTF2H3, TPD52L2, RAB3GAP1, MUC6, PRR4, CYTH2, SMO, RAD9A, LBHD1, RNF227, KHDC4, NCK2, RAP1A, APBB2, SDC2, CCDC184, GNG10, ANK3, SYCP3, SMIM30, CAVIN3, ARHGEF26, CCNA2,
TMEM38A, GRIK3, COL4A1, EXD3, CTDNEP1, TRIM15, SLC16A14, GZMM, PADI2, FAAP20, MAP4K5, CREB3L1, CHIC2, NAPRT, CARS2, GNG12, PRRT2, TLR5, RELL2, PCDHGC3, RPH3AL, DISP1, SFXN4, RAB34, CCN2,
TMEM50B, PIAS2, ABHD1, HSD17B8, CDCA4, GSE1, PSME1, CCER1, FBXO34, COL8A1, NKX2-2, CBFA2T2, WDR70, ERCC4, KNOP1, ANTXR1, RNASEH2B, PCF11, PLEKHB1, CAB39L, FIZ1, TMBIM4, RAB33B, SEPTIN6, VAMP2,
PERP, TJAP1, EOLA1, ASCC1, PSPH, FNDC4, SMARCA2, ZNF43, ZNF593, PLPP5, DIP2A, SRCIN1, SMCHD1, ZNF732, IL34, PHTF2, HSDL1, CHADL, GNPDA1, TLX3, SYS1, PAQR4, FOXL2, RAP1B, AP2M1,
CORO1B, NICN1, COQ8B, MAP4, PCGF3, LRRK1, FKBP1B, PCDH17, NSL1, CSPP1, EPB41L2, BCCIP, EHBP1L1, ORAI1, EIF3I, BEST3, BRI3, GRIN1, MADD, FITM2, NAMPT, DHX57, ZNF385B, SBF1, NBEAL2,
MXRA7, FAM110B, ITGA4, SLC7A10, CLTB, B4GALT6, CBX3, SNAPC5, FMN1, ANKRD40, CBX8, ZBTB12, GABRQ, GGPS1, MBD3L1, KCNH3, PRKCE, MAMLD1, NTNG2, HTD2, APLP2, RBCK1, CD81, ICE2, MRC2,
RPL26L1, COL14A1, TMEM167B, ZNF134, DENND1C, NUCLEOLIN, MND1, RO60, MPLKIP, HARBI1, PSMB6, CHST2, GAS7, SNRNP200, NDRG2, PSG6, TRAPPC10, PAK1, NFE2, SEPTIN9, TSEN34, IL17D, ARHGDIB, SLC39A6, PASK,
CSTB, TOMM22, MED29, PRKRIP1, DGKG, CYTL1, C11orf65, RAB11B, ZSCAN21, TDRD6, ZNF451, ARSJ, HDAC3, TNIK, HTATSF1, LRRC52, MRPL38, TRAPPC2L, PRR14, MDC1, LYN, G6PC3, NDUFV3, ADGRF3, FBXO27,
GNL2, ETNPPL, ZNF718, DCLRE1B, S100A4, GREB1, PRRC2A, BABAM2, NEU3, TEKT3, MELK, OS9, MTSS1, NINJ2, PRDM5, CSMD2, ANLN, ERP44, HOGA1, CYP27B1, PSMC5, DENR, TTK, ZBTB34, TFPI2,
DLG2, THYN1, TSC22D4, MTMR14, PSD3, DCAF12L1, CDC23, CELSR2, GPR153, SLC17A9, CCDC81, ENPP4, ADPRH, TRBV7-1, PIP4P2, ANGPTL6, PYCR1, C3orf62, DAG1, NARS2, INTS14, ZNF518B, NUDT17, ADCY8, SAMD4B,
ZFAT, MRAS, FZD2, MRRF, TGOLN2, CSRP2, CHEK2, ZNF562, BTBD9, IPPK, ERC2, MTA2, FKBP4, PCDH9, EDC4, ZNF160, TAX1BP3, TENT4B, NOL7, SUGCT, C19orf85, C1orf105, STX10, ETV6, ABCB8,
VSTM4, VAX2, MYG1, COA3, RAB9A, PHETA1, NUP54, PGAP1, COQ8A, DNAI3, BBS10, C2CD2, CASP2, PELI3, UBE2M, MLC1, PUDP, KRTAP10-5, PRICKLE1, SLC27A1, ZBTB4, CROT, MECR, LMF1, NPDC1,
PTAR1, IFI27L2, TOR1AIP1, TMEM82, DLD, PPIA, HTR2C, MIS12, ERO1B, PAXBP1, CHST3, GRPEL2, PPP3CB, RAP1GDS1, TSPAN33, IP6K2, ACSM3, CHRNB4, IL27, ELP4, SLC38A12, HARS2, BDKRB2, ANXA2, SH3RF1,
RANBP6, C8orf34, MTO1, DIPK2A, STRN3, USH1C, TNRC18, PTPDC1, SSBP3, DENND1B, GULP1, FAIM2, USP22, ARHGAP31, DAAM2, CCNJL, EGR2, CLN6, QRICH1, TCF23, LHX8, EAF2, FBLN7, MYO5A, PDE5A,
VPS13B, XRCC6, FKRP, ASCC3, VCF1, PTPN9, ITGA3, ZNF829, ATP6V0B, ARHGAP33, HNRNPU, CEP15, CERS5, MPZ, TET3, ARPP21, P2RX5, IL18R1, NT5C3B, HCFC2, ZFPM2, SHC1, RPL27, CCDC66, FMO4,
UCN, USP35, NOCT, MSANTD2, SLC9A2, CTH, ATXN7L3B, TERF2, HTRA2, ING4, NAT14, LEMD2, ZNF853, DCAF7, SMIM24, WASHC2A, SLC2A13, MOAP1, KCTD13, SDK1, CXCL8, ZCCHC18, HNRNPAB, PDCD11, S100A11,
SVEP1, CBLC, PSEN2, MLF2, ZNF487, PTMA, TEDC2, SLC25A25, GRHL1, MROH6, PPP6R2, OGFR, ZNF786, IL17RB, INPP5B, NDUFA1, ANKRD23, FAM3A, CATSPERZ, XAGE3, SYT12, GOLGA8A, RPL36AL, DERL1, STXBP1,
PPARD, ZNF480, DAND5, ITM2A, ANKAR, TIAL1, RNASEH2C, ATP13A4, DNM1, MAF1, HLF, F7, CHFR, GALNT7, OGG1, SHANK2, SMAD5, S100A6, NUP160, TOLLIP, LIMCH1, FAR2, GABARAP, CSNK1E, ILF2,
TAS1R1, SERTAD4, LGI2, DIAPH3, THBS1, TRMT10B, PUS7, EPHX4, PCLO, CD70, SLITRK2, PHF21A, SLC25A15, SAFB2, RIC3, MYH9, MS4A13, POLR3F, TAF12, SOX9, MIER1, TTPA, MKNK1, FAM124A, TXNRD2,
ADAD2, RAD51AP1, HACD3, HELB, SLC2A5, RPS26, KLHL9, FABP7, WNT2, PAMR1, SF3B2, ZNF605, LRCH1, MUS81, ZNF696, XBP1, PRMT7, TDRD15, CDKN2AIP, IGLJ6, STX3, TMOD1, TNFAIP8, RAD9B, G0S2,
BTK, SUFU, HES5, RNF157, SAP30, CNTNAP5, ASDURF, HADHA, CT45A10, ANAPC10, HYDIN, FAABTP, NETO1, TIMM22, SNRK, STK11IP, ST13, NMUR1, PAPSS2, VENTX, PEBP1, DUSP12, DAGLA, TCEA2, RNF31,
SPRED2, TRIM17, HACL1, RBSN, LRIF1, GSTCD, POP1, ZNF277, PER2, SLC39A13, RAB29, ZNF274, P2RX4, MPP3, PRMT9, TESK2, GOT1, FOXL1, PEX5L, TDP1, CPEB2, ADAMTS17, FBXO47, FRY, NALF2,
PDLIM3, ART3, IGF2BP3, TIGD2, SZT2, BRME1, ZNF768, ELOA, PPP2R3A, NRXN1, RAB6B, TIMM21, MINDY4, MYH14, ABTB1, EXOSC6, RPS21, U2AF2, RAB5A, CARM1, GPR37L1, STXBP6, CCDC88C, PHLDA2, NME2,
DGCR6L, NUDT1, MMADHC, IFITM1, SIKE1, ASB1, KRT19, ARL2-SNX15, DAZAP2, HIRA, EML1, SAMD3, FFAR4, WHAMM, POLR2J3, AMN, CD151, TIGD4, SEC61A1, ACVR2B, RASD1, SNX24, ENO1, RAB8B, HSPE1,
NDUFC2-KCTD14, RGL1, CARD10, ERG, ZNF708, DCK, DIO3, ADCK5, CZIB, PTPRN, SLC17A2, C6orf58, MFAP3L, GNPAT, TMX4, TRAF2, PLEKHM2, TXNDC16, GAPVD1, OOSP4A, FAM24B, L1CAM, B4GALT4, DHX58, ADAT1,
DHX32, NECTIN2, CMPK2, RAP1GAP, TBC1D9, PUS3, SLC67A2, PPP1R18, PM20D2, TIPARP, NPEPPS, ANAPC16, SERP2, CHCHD2, ESD, UQCC5, ABHD4, CDK11B, BSX, IRF9, CA7, HSPA12B, HMG20B, TSEN2, CIZ1,
KIF22, SESN2, CGREF1, PI4KB, SH3BGRL2, E4F1, RPL28, PSMG2, GARRE1, CLASRP, PPP4R3A, ARHGAP8, VANGL2, MERTK, EML2, ABRAXAS1, TMEM70, DHDH, TSNAX, PITX3, RASGEF1C, NMT2, SIRT7, DNAJB2, LECT2,
SLC52A2, FERD3L, MTX1, TRMT10C, GSN, TMEM218, MCM3, CDH17, TLE5, NUP37, POLDIP3, GRIN3A, ZNHIT3, RPS6KL1, ITPRIP, COPS7A, RANGAP1, ATP6V1B2, CAPZA1, IL4R, MC5R, TUBA1C, FMO5, SH3BGRL3, FLVCR1,
CCNC, PLEKHJ1, ANKRD24, ZNF141, PGAM1, SRP14, SPCS1, ATP5IF1, HNRNPC, CEP63, ITCH, BORCS8, CEP20, FAM76A, PFAS, AMACR, FMNL3, SKIC8, NCR1, DYNLT5, ATPAF1, ALS2CL, PPFIA4, ARIH1, TIPIN,
TTLL12, TMEM256-PLSCR3, UVRAG, C1QTNF12, ARHGEF10, NHP2, MED7, GTPBP8, GRTP1, LRP3, CALD1, IMP4, CEP78, CBFA2T3, TTLL6, HERC3, ACTL8, NKD1, SRSF2, ELOB, TFIP11, ZNF555, NDUFA7, PEX3, AEBP2,
ZNF408, TCF25, STUB1, ZNF442, CSTF2T, APEH, MBD3, KDR, HPF1, SLC7A9, RBM27, ZNF836, ANKRD17, SCARB2, CDC42EP1, PHKG2, KIF13B, OSTC, PRR19, INTS8, SPI1, LRIG3, UBE2T, NUMA1, MAGEA1,
UNC119B, DMGDH, RBM47, TMEM87B, GLRX3, ELK1, ZNF286B, C19orf33, STIL, SMIM10L2B, MGAT4A, PLEKHG4B, GINS1, PNPLA8, GPRASP3, SLC20A1, RPP14, ZNF567, NEK7, GALK2, FBXL15, NARF, HIF1A, LOC402624, FAM151B

Transcription factor: E2F6 (E2F transcription factor 6)
